Organism: Homo sapiens
Source: Harmonizome dataset TISSUES Text-mining Tissue Protein Expression Evidence Scores
Set type: tissue
Association: protein-tissue associations from automated text-mining of biomedical literature
Measurement: association by text-mining

Genes (5):
POLDIP3, XIAP, RNASEH2A, ABCB1, TP53

Gene set: nci/adr-res cell
The recent study shows that NCI/ADR-RES cells are derived from OVCAR-8 ovarian adenocarcinoma cells. The multidrug-resistant MCF-7 breast adenocarcinoma cells originally named MCF-7/AdrR cells and later re-designated NCI/ADR-RES have served as an important and widely used research tool during the last two decades. The case of NCI/ADR-RES cells highlights a wide-spread problem of cell line cross-contamination and misidentification. (BRENDA Tissue and Enzyme Source Ontology, BTO_0004181)
